Phenotype: hindbrain structural organization
Species: Danio rerio
Database: ZFIN single-gene phenotypes, by affected structure or process
Description: The process that contributes to the act of creating the structural organization of the hindbrain. This process pertains to the physical shaping of a rudimentary structure. The hindbrain is the region consisting of the medulla, pons and cerebellum. Areas of the hindbrain control motor and autonomic functions.
Identifier: GO:0021577
Synonyms: hindbrain structural organisation
Parent terms: is a anatomical structure arrangement; part of hindbrain morphogenesis
Child terms with annotated genes: cerebellum structural organization (2)
Aspect: biological process

Genes whose perturbation gives this phenotype (2):
- hoxb1b (homeobox B1b): (disrupted) hoxb1b<b1219/b1219> (AB) ZDB-PUB-130118-4
- egr2b (early growth response 2b): (disrupted) egr2b<fh227/fh227> (AB) ZDB-PUB-130118-4

Further genes annotated to more specific terms (2):
apc, cep290
